Organism: Mus musculus (genes given as human orthologs)
Source: Harmonizome dataset Allen Brain Atlas Adult Mouse Brain Tissue Gene Expression Profiles
Set type: tissue
Association: gene-tissue associations by differential expression of gene across tissues
Measurement: gene expression by in situ hybridization

High expression (61):
- CHRNA5 (cholinergic receptor nicotinic alpha 5 subunit)
- PTGER2 (prostaglandin E receptor 2)
- RTP2 (receptor transporter protein 2)
- SLC17A8 (solute carrier family 17 member 8)
- KLF11 (KLF transcription factor 11)
- ALDH1A1 (aldehyde dehydrogenase 1 family member A1)
- SLC6A3 (solute carrier family 6 member 3)
- EN1 (engrailed homeobox 1)
- SLC6A4 (solute carrier family 6 member 4)
- KLHL1 (kelch like family member 1)
- PLCXD3 (phosphatidylinositol specific phospholipase C X domain containing 3)
- GCH1 (GTP cyclohydrolase 1)
- TACR3 (tachykinin receptor 3)
- APLN (apelin)
- DDC (dopa decarboxylase)
- CSHL1 (chorionic somatomammotropin hormone like 1)
- CDC6 (cell division cycle 6)
- LIX1 (limb and CNS expressed 1)
- NTSR1 (neurotensin receptor 1)
- FOXA1 (forkhead box A1)
- TPH2 (tryptophan hydroxylase 2)
- GUCY2C (guanylate cyclase 2C)
- TSHR (thyroid stimulating hormone receptor)
- CFTR (CF transmembrane conductance regulator)
- CHRNB3 (cholinergic receptor nicotinic beta 3 subunit)
- PATE2 (prostate and testis expressed 2)
- GLS (glutaminase)
- UGT1A1 (UDP glucuronosyltransferase family 1 member A1)
- FCHSD1 (FCH and double SH3 domains 1)
- AHCTF1 (AT-hook containing transcription factor 1)
- HTR1A (5-hydroxytryptamine receptor 1A)
- SLC10A4 (solute carrier family 10 member 4)
- FEN1 (flap structure-specific endonuclease 1)
- DPH2 (diphthamide biosynthesis 2)
- SLC18A2 (solute carrier family 18 member A2)
- PDE3A (phosphodiesterase 3A)
- ASPSCR1 (ASPSCR1 tether for SLC2A4, UBX domain containing)
- FAM184A (family with sequence similarity 184 member A)
- ANKK1 (ankyrin repeat and kinase domain containing 1)
- MMP23B (matrix metallopeptidase 23B)
- AWAT2 (acyl-CoA wax alcohol acyltransferase 2)
- FAM169A (family with sequence similarity 169 member A)
- SHCBP1L (SHC binding and spindle associated 1 like)
- GRIP2 (glutamate receptor interacting protein 2)
- SRFBP1 (serum response factor binding protein 1)
- NTN1 (netrin 1)
- CHRM5 (cholinergic receptor muscarinic 5)
- PAX7 (paired box 7)
- RCAN3 (regulator of calcineurin 3)
- BRI3BP (BRI3 binding protein)
- CRIP1 (cysteine rich protein 1)
- IGSF10 (immunoglobulin superfamily member 10)
- SPX (spexin hormone)
- PAH (phenylalanine hydroxylase)
- PRDX2 (peroxiredoxin 2)
- CSNK1G3 (casein kinase 1 gamma 3)
- SLC25A13 (solute carrier family 25 member 13)
- BLOC1S4 (biogenesis of lysosomal organelles complex 1 subunit 4)
- EXOSC10 (exosome component 10)
- BBS4 (Bardet-Biedl syndrome 4)
- DPYD (dihydropyrimidine dehydrogenase)

Low expression (129):
MED9, AMBP, SKA1, IL5RA, IL18RAP, RBM44, GKN1, G2E3, NRN1L, COBLL1, MMP21, RWDD3, ZNF580, CIB1, NRTN, TAS2R31, C1orf210, SLC39A2, MROH9, PUS3, IQCF5, KIF26A, CEP57, IRF4, ZCCHC3,
TNFAIP8, CFAP52, TSGA13, ZNF408, SLC4A11, ARPP19, SLC2A9, TNFRSF8, CBR4, ZNF800, NOD2, GLIPR2, CCDC175, SPEF2, ERP27, NT5C, ADAMDEC1, CFAP96, OR52J3, SLURP1, GATC, PLPPR1, SAPCD2, OR51A7, OXNAD1,
ELAPOR2, TINAG, CRLS1, CLEC4A, ACP3, TP73, CUZD1, GNRH1, TRIM71, OR5AR1, R3HDML, IL22RA1, ADAMTS15, ZDHHC18, GMNC, CEP95, FOXA3, TAF12, RASEF, SEPHS2, ATF1, DHRS9, SHC4, CDK6, COX7A1,
CCDC121, POPDC2, CENPH, LOC152586, GABRR1, CHST9, GLG1, IL21R, ARPC2, ACBD7, PINX1, CLDN23, GRAP, C11orf91, NETO2, PGBDF, C4orf17, TCTN2, HELZ, SIGLECL1, UNC13D, SLC15A5, ZNF473, IL7, TAGLN2,
DBX2, ZIC4, PBX1, MTARC2, ACAP3, OMD, HIVEP3, TRPV2, SELENBP1, NPEPL1, STEEP1, PSPN, FAM90A1, CCDC122, NMNAT1, C19orf67, LYG2, ANKLE1, SRPK3, KRT34, CRACR2A, MZF1, MID1, PRR15L, CEP152,
TEX28, RNF20, OAS3, GDPD5

Gene list: Midbrain, behavioral state related
